Organism: Homo sapiens
Source: ChEA3 tissue library, osteoblast
Content: genes co-expressed with the factor in samples of this tissue

Co-expressed genes (300):
HMGB3P11, OR52K2, RP11-126O22.1, RP11-126O22.8, RP11-126O22.2, RP11-126O22.6, ATP8A2P3, RP11-178C3.7, EEF1DP8, RPL39P6, RPL35AP35, RPL12P22, AC011998.4, AC027124.2, CYCSP33, RP11-267M23.5, RP11-339D20.1, RP11-489C13.1, RP11-701B6.1, TRBV5-3, AL672296.1, EIF3KP2, AC009963.5, AC018696.4, CH17-333M13.2,
EZH2P1, FAM8A5P, RP3-407E4.2, RP11-552J9.12, MTCO3P19, CTD-2134P3.2, RP11-52B19.1, RP11-113D19.9, AC119403.1, AL031601.5, VN1R11P, RCN1P1, CTA-714B7.4, TERF1P2, RP11-296I10.5, RPL23AP61, XRCC6P3, RP11-407P15.2, DHRS7C, AGR3, RPL7P29, CST9, AP000647.3, RP11-126O22.3, UBE2DNL,
RP11-298A10.2, NMNAT1P1, HES3, TRIM64EP, GARIN3P1, OR10T2, ROBO2P1, RP11-738O11.9, TAAR9, CIMIP4, THAP12P4, TMEM248P1, VN1R21P, RP11-187E13.3, AC003958.6, ASS1P4, CYP4A27P, OR2M4, OR4X1, RARRES2P11, LCE4A, OR52M2P, VN1R70P, TMEM278, RP11-925D8.3,
CRISP2, CTAGE13P, ERVW-2, IGLC7, OR2M3, RP1-153P14.3, RP11-108B14.1, RP11-321E2.5, RP11-505K1.1, RP11-56P9.11, TRAV38-2DV8, VN1R64P, ZNF519P1, RP11-88E18.1, AC073072.6, AC110754.3, AC124944.4, AE000661.36, ATP5MC1P8, CCND2P1, CTD-2533K21.3, EI24P4, GPRC6A, HLFP1, IFNA7,
IGKV2D-14, IGLJ2, IGLVI-56, LL22NC03-30E12.10, MTCYBP12, MTND1P4, MTND6P33, OR2AH1P, OR4Q3, OR51G2, P2RY10BP, RP11-1217F2.18, RP11-2A1.1, RP11-326A19.2, RP11-432M8.14, RP11-432M8.3, RP11-502F1.2, RP11-565H13.3, RP11-6B19.3, RP11-814M22.2, RP4-799G3.2, SNRPCP18, ELOCP35, TRAV9-1, WDR95P,
ZNF971P, AC006133.7, FAM27E4, RP1-229K20.8, RP11-338I24.1, RP11-510D21.2, TOMM22P3, OR2B7P, OR8D4, OR4D7P, RAB9BP1, RP11-104C4.2, KATNBL1P4, RP11-225B17.1, SSU72L6, CTB-23I7.1, AC074121.4, CYP4F9P, GTSF1L, AC138472.4, STARP1, KIR2DL1, AC009310.1, AGGF1P6, DPPA2P3,
OR4A15, RP13-379L11.3, CEACAMP2, IGLV2-28, RP11-147B8.4, RP11-467I20.5, CTD-2119L1.1, NUTF2P4, AC018634.9, CTD-2008P7.7, GRXCR1, LYPLA2P3, MED28P4, OR13Z1P, OR2AM1P, TSEN15P3, OR52S1P, IGLV3-1, RBMY1HP, SLC35G4, SLX9P1, OR4A42P, MOXD2P, OR7E31P, RP11-294C11.8,
RP11-1036E20.7, PYHIN5P, OR2Q1P, SERPINA7, CYP2C44, ITIH6, KRT18P46, R3HDM2P2, RP11-157L10.1, RP11-432M8.16, RP11-769N21.2, RP11-1H8.1, KRTAP9-1, RP11-582E3.5, KRT8P38, RP11-111A24.1, OR2T11, FAM90A27P, RP11-419N10.5, BLOC1S2P1, DKK4, CCNG1P1, OR52X1P, IQCF2, UBE2V1P9,
SPATA31D5P, CTD-2319I12.9, CGB5, CNBD1, BSNDP3, PUDPP1, PAGE1, TPSD1, HBG1, FADS2B, GXYLT1P3, PAXBP1P1, AC079780.3, MRM3P2, RP11-172C16.5, RP11-716A19.3, RP11-126O22.9, CT45A11P, CYP4Z2P, KIR2DL2, ALOX15P2, NUCKS1P1, RP11-735A19.2, RP11-551G24.3, RP11-480G3.1,
SNRPBP1, RP1-261G23.4, RP11-195E2.1, LELP1, EFCAB14P1, RNF10P1, RP11-341D18.6, RP11-793H4.1, ARMH2, RP11-30M20.1, MYO5BP3, GLYATL3, SRP72P1, SP7, SLC6A6P1, KRT18P42, IGLV9-49, RP11-83M16.4, H3P12, AP000867.14, OR7E86P, RP4-630J13.1, CH17-262O2.2, KRT72, BTF3P11,
RP11-758G22.2, IGHGP, OR51Q1, VMO1, KIR3DS1, PRM1, RPL21P109, RP11-747H12.5, RP11-615I2.3, OR7E23P, RP11-140I16.2, OR6K3, RP11-288C17.3, ZNF444P1, RP5-966M1.5, OR2L5, TECTB, BPIFA3, RP11-507K13.4, COX6B1P3, RP11-125H8.1, RPL36P19, RP4-796I17.5, RPL21P1, CDCP2,
RPS4XP15, RPL21P129, KRT18P45, WASF1P1, FARSBP1, AC010967.1, ATP5F1AP8, PCBP2P3, EIF4BP1, OVCH1, RPL38P4, RPL6P29, BPIFB3, PLCH2, KB-1042C11.1, IGHV3-7, RBBP4P3, HNRNPA3P8, CYCSP19, ZCCHC13, RP11-147K6.2, RPL12P47, HTR3C, GUSBP8, AC068831.17

Transcription factor: GATA1 (GATA binding protein 1)
